# maturation of LSU-rRNA from tricistronic rRNA transcript (SSU-rRNA, 5.8S rRNA, LSU-rRNA)

Organism: Homo sapiens
Source: Gene Ontology annotations
Aspect: biological process
Evidence codes: IBA biological aspect of ancestor; IEA electronic annotation; IMP mutant phenotype

Any process involved in the maturation of a precursor Large SubUnit (LSU) ribosomal RNA (rRNA) molecule into a mature LSU-rRNA molecule from the pre-rRNA molecule originally produced as a tricistronic rRNA transcript that contains the Small Subunit (SSU) rRNA, 5.8S rRNA, and Large Subunit (LSU) in that order from 5' to 3' along the primary transcript.

Genes annotated directly (4):
- BOP1 (BOP1 ribosomal biogenesis factor): involved in, IMP PMID:17353269; IBA; IEA
- PES1 (pescadillo ribosomal biogenesis factor 1): involved in, IMP PMID:16738141; IMP PMID:17353269; IBA; IEA
- RPL35 (ribosomal protein L35): involved in, IEA; IBA
- WDR12 (WD repeat domain 12): involved in, IMP PMID:16043514; IMP PMID:17353269; IBA; IEA

Genes annotated directly: involved in, IBA (16):
RBM34, URB1, RRP15, RPL7, FTSJ3, RPL7L1, MAK16, DDX54, PAK1IP1, PPAN, RPF2, TSR2, NSA2, ZNHIT6, ZNHIT3, DDX18

Further genes annotated to more specific terms (8):
NOL9, LAS1L, SENP3, PELP1, RPL37, TEX10, WDR18, MDN1

Identifier: GO:0000463
Parent terms: is a maturation of LSU-rRNA
Child terms with annotated genes: cleavage in ITS2 between 5.8S rRNA and LSU-rRNA of tricistronic rRNA transcript (SSU-rRNA, 5.8S rRNA, LSU-rRNA) (9)
